sulfite oxidase activity
Rattus norvegicus, Gene Ontology annotations

Catalysis of the reaction: H2O + O2 + sulfite = H2O2 + H+ + sulfate.

Identifier: GO:0008482
Synonyms: sulphite oxidase activity
Parent terms: is a oxidoreductase activity, acting on a sulfur group of donors, oxygen as acceptor
Aspect: molecular function
Evidence codes: IBA biological aspect of ancestor; IDA direct assay; IEA electronic annotation; ISO sequence orthology

Genes annotated directly (1):
- Suox (sulfite oxidase): enables, IDA PMID:8276806; IEA; IBA; ISO
